Factor: HEXIM1 (HEXIM P-TEFb complex subunit 1) (part 4 of 6)
Species: Homo sapiens
Database: GTRD 20.06
Method: at least one ChIP-seq meta-cluster of the factor in the promoter, -1000 to +100 bp from the transcription start site

Bound genes, continued:
ARL6, ITPR2, ERF, NCSTN, PGM5P3-AS1, SAFB, AL008723.1, ENSG00000279720, MAFA, APP, PCED1A, RPP30, LINC01132, ENSG00000268564, ISG20, ATP11B, HOATZ, AP002770.1, SAE1, ZNF761, ENSG00000259996, NDFIP2, RGS5, PLEKHA1, NSL1,
ENSG00000271741, CDK6, SERHL, IVNS1ABP, ENSG00000276859, ENSG00000229358, ZMAT2, HMGCS1, ZNF367, GNLY, AL117348.1, FAR2P2, NEMP2, LINC00629, ZNF273, AC009487.3, PUS3, LINC02506, SLC66A3, PLAGL2, MOB3C, EFCAB14, MATCAP2, PLD1, ZNF573,
UXT-AS1, TSPAN17, ZNF594, AC008525.2, PALS2, SLFN5, ENSG00000259464, STK25, ENSG00000232742, RNU2-2, MAP3K6, AC006013.1, RBM15B, SNORA14B, SUCLG2-DT, SNORA50C, CCNDBP1, SLC25A39, HMGCLL1, PRMT7, TOR1AIP1, AC022915.3, ENSG00000280717, RASL10B, PLCB4,
SLC25A31, USE1, COL19A1, HLCS, OSBPL1A, SNORD115-26, SIRT1, SYNPO2L-AS1, ENSG00000145835, NDRG2, ENSG00000237980, EFHD1, ENSG00000251161, ENSG00000270680, PRDM11, B3GAT3, RUFY1, LRRC1, CIITA, LBHD2, ENSG00000213073, PPP1R13L, PTPN4, DBNL, FBXW8,
AC067930.1, AC106782.5, TMEM179, DBN1, NAPG, ENSG00000272822, AL358613.2, SH2B3, MAP2, ENSG00000259066, FMNL3, AC021242.3, SPAG8, DYRK4, MIR4294, CACNA1F, RASSF8, EPM2A-DT, ENSG00000230910, MIR770, AC124319.2, AC090510.2, ENSG00000258957, ENSG00000229435, GPR155,
MAPT-IT1, FOXN1, BAIAP2L2, ENDOD1, HECTD3, DCAF17, SGSM2, LOC100996696, NCR3LG1, TMEM234, AL136301.1, LOC124904631, RPAIN, XPNPEP1, KTN1, RMP64, GRIN3B, ESYT2, RPL19, PAK5, PIK3C2B, KCNJ6, ENSG00000214077, ENSG00000264943, AC027449.1,
CNPPD1, LHX3, KLF15, TMEM51-AS2, DNAJB5, CPPED1, DIXDC1, ENSG00000186184, RRM1, SNORA57, ENSG00000272438, ENSG00000239408, ENSG00000260714, PDCD6IPP1, MFAP3, AC015712.1, POLG, ENSG00000213362, HPRT1, CFAP410, ENSG00000278404, ENSG00000276675, LOC101927692, HTRA2, SDCCAG8,
AC005618.2, OLA1P2, AC133919.2, KLHL17, YIPF5, LINC01524, RGS2, GGA2, CHGB, CLPP, AC083806.3, RCN2, CALHM2, SBK1, WHAMM, ATP11A, NR2C1, PTMA, ACOT7, CCDC97, WDR33, PNPO, KBTBD8, CCHCR1, MAP2K5,
SH3YL1, TBX3, CORO7, COQ7, AMBRA1, SCAT8, ZNF850-DT, KIAA1328, MOGAT1, MIR298, INIP, TMEM138, FRZB, RN7SL160P, FAM86GP, TRAM1L1, DPYSL2, SV2A, ENSG00000273537, RUVBL1-AS1, LOC105371143, SEC14L1, ENSG00000272741, CD302, DHDDS,
HSPB1, ENSG00000256966, ENSG00000224886, BRD2, DDN, TDP1, PTRHD1, LOC105371430, RNF41, ENSG00000278181, GARIN5A, PPM1F, UCHL3, EHD1, ENSG00000280161, ENSG00000277766, SNRK, ZNF780A, PLS1, MYLK, SETD1B, SRP19, TMEM126A, ICMT, CENPX,
COQ2, CLPB, TSLIG2, GOLGA3, TMCO6, GABRG3, GCSHP2, CEP104, MLF1, ENSG00000255835, ANKRD36B, PTPRN, ANKRD13A, TNC, CHPF, ENSG00000224063, ENSG00000279631, ENSG00000229237, EYA1, FRAT1, BEST2, HAL, CDK12, ENSG00000213763, CYP2S1,
GALNTL5, ENSG00000242162, AC090360.1, ALPG, ENSG00000229068, ZNF701, FLT3, YIPF4, PRPF39-DT, IFT20, TUT4, MFSD2A, AL022315.1, LOC101927609, FAM174A-DT, KCNK4-CATSPERZ, SMAD9, PWWP3A, MIR6074, AP001107.3, ROBO4, ABLIM1, PAPOLB, DNAJB5-DT, MSMP,
TRAPPC1, SSNA1, TPBG, SLC17A8, LOC100129616, DCAF6, G2E3, COG8, CCDC102A, ENSG00000258759, PFKM, ENSG00000261595, SRSF11, PTPRG, LINC01235, ADARB2-AS1, RF02164, MEGF10, PAK4, AC002480.4, CD200, PRR27, TWNK, IARS1, PHF24,
CHTF8, TPMT, NDUFC2-KCTD14, CMBL, ENSG00000249650, PGM3, ADCY5, GBA1LP, H2BC7, SULF1, LOC100287539, PRDX6, TMX3, CCK, ARID5A, ENSG00000234076, ZDHHC1P1, MCOLN1, HORMAD2, GABARAP, IFI27, THBS3, ENSG00000228404, FXYD3, RNU6-878P,
GALNT4, ENSG00000269035, MADCAM1, GNAO1, C7orf57, CCDC91, PILRB, VMO1, AL157414.2, CUL5, ENSG00000259609, PAWR, SLC6A16, ENSG00000255432, DSTYK, NLN, ENSG00000212789, CELSR2, ENSG00000272989, KLC1, ENSG00000280359, EIF4EBP3, ENSG00000248817, NDUFAF5, ENSG00000224334,
AGBL5, PPIL4, IPO5, M6PR, UPB1, ZNF768, ACY1, MS4A13, AL392172.1, HBM, RRM2B, AK4, PTPRU, ACTG2, HDHD3, MIR5700, ENSG00000224806, BMF, UTRN, NOS1AP, ENSG00000176933, UTP3, PI4KB, GPR6, SLC25A24,
AL109614.1, LNCTAM34A, MIR8083, DCP2, ILK, USP48, LINC01494, DBNDD2, ENSG00000242953, ENSG00000270604, MINCR, NFE2L3, SLC25A37, COMMD10, ENSG00000268364, TMEM18, FLAD1, E2F6, PKIB, CAPNS1, ENSG00000265257, SSR1, MPZL1, PEPD, ZDHHC2,
AHDC1, ALG5, SLC2A5, BMS1, PTPRK, MTFMT, ENSG00000279742, ENSG00000264538, ENSG00000263627, ENSG00000231655, COA6-AS1, LRRC10, SLC1A7, CRTC2, RAVER1, ENSG00000264443, PPIL3, ZNF436, TADA2B, BEGAIN, SH3BP4, PTOV1-AS1, TIA1, GRAMD1C, AC006538.1,
C6orf141, ENSG00000224680, ENSG00000259788, NSMCE1, AC074032.1, ENSG00000269516, ZNF778, NTF3, CAPS2, MIR6806, MIR1250, GCSH, DNALI1, SNX30, HLA-DPA1, ENSG00000245694, LOC100287290, AVEN, ELOVL2-AS1, AHSA1, TRIM29, ANKRD12, ENSG00000273129, AC018552.2, CCDC180,
NDNF, HYMAI, SKIC8, USP49, NPHP4, ENSG00000213959, FLJ33534, DDHD1, TSTD1, MNMIP1, HSPA1L, CBFA2T3, ENSG00000218226, UVSSA, TUBB3P1, TCTN3, ENSG00000215154, ZIC5, DONSON, TZMP1, TRAPPC6A, CCNJ, ASPSCR1, LOC101928266, PUS1,
WDR73, RPL26L1, B4GAT1, ENSG00000239523, AKIRIN1, SPRED2, TGFBRAP1, C1orf220, EFNA2, ARL8B, SHCBP1L, GXYLT1P6, CCDC3, TBX20, TAF5L, H2AC11, CCDC85C, TSEN2, PDE6D, SYT15, ALDH9A1, COQ7-DT, AC009812.1, RIMOC1, INKA2,
CPA5, CHML, LIPT2, ASAP2, DPCD, WNK2, CFAP61, FAM168B, MASTL, SORCS2, IFT122, CA11, HLTF-AS1, MIR6795, CELSR1, PTPN11, AL008635.1, ZFP28, NEO1, ENSG00000233827, KIZ, ATP6V0A1, OTUB1, AL158835.2, ENSG00000239614,
ENSG00000213612, ENSG00000197912, TMEM9, ENSG00000255508, FLI1, FLT4, ENSG00000225259, PAX8-AS1, NUTM2B-AS1, SSBP3P5, SLC38A1, AC010618.2, MDS2, OAS3, ERG28, VPS13C, IGFBP2, SLC26A8, FAM217B, GLS, AC012676.3, GLYR1, ZMPSTE24, PIAS3, CDC25C,
GLTC1, MAK16, MRAS, DLG1, ZNF146, ARHGDIG, PYGO2, SLC27A4, CIP2A, SPMIP6, ATP6V0E1, ATP9B, NUP88, ENSG00000250770, TEX14, BRF2, OGFOD1, RNU6-178P, ADAMTS7P3, DNAJB12, LINC03040, DNAL1, TBC1D5, KIAA1143, FABP3,
ITPR1-DT, IGHD3-22, KNCN, EXOSC10, CDR2, SLC22A17, RLF, NUDCD3, OLFML2B, ISOC2, CCDC17, SSR3, HYKK, HIVEP1, RNF44, CHST15, CSPP1, ZNF202, DCTPP1, AC138028.4, ENSG00000279748, RPL21P34, DENND5A, TMCO1, LMNTD2,
DGKH, HOXD3, LETM2, IMP3, PTER, ENSG00000236347, SKA1, ENSG00000271119, POLR3H, RNA5SP412, AL163974.1, AC026401.3, ENSG00000244239, NAT9, BIRC3, RPH3A, FAM47B, ENSG00000272933, KNL1, LINC01990, USF2, ENSG00000274775, ENSG00000264070, ENSG00000269307, HERC6,
CTSC, ASAP3, CLP1, THEMIS2, H2AC4, HAUS7, AC098850.2, ENSG00000279329, KIAA0513, EEF2, POMP, MVK, AC004854.2, CPNE6, AC013726.1, HDAC10, LOC642361, PPP2R5C, CEP83-DT, ENSG00000228685, S100A10, TEX29, RNU6-24P, DNAJC5G, MTMR4,
DENND4A, ZNF572, CRHR1, NIF3L1, GFRA1, ACTL6A, LINC01815, BLVRB, CMTM2, ENSG00000230500, CFAP298-TCP10L, H3C12, TXNDC16, PPIP5K2, REPIN1, FBXO36, CHSY1, SYNJ1, EXOC7, TRPC1, FAM47E, RIN2, CCNL2, GATA3-AS1, CENPC,
OSER1-DT, ERCC2, LTA, ENSG00000260688, ENSG00000230142, CORT, GTF3C6, RPL34P5, GGTA1, DBH, ENSG00000225173, HTR1A, FRYL, EI24, HAND2-AS1, ENSG00000174678, CDH18, SHMT2, HHATL, INAFM1, ENSG00000276991, SPIN1, TMEM120B, PTHLH, FILIP1L,
ENSG00000267303, ENSG00000118976, PDPN, LOC124902108, NNMT, CCDC106, L1CAM, DLGAP5, ENSG00000271370, CBX2, TRAPPC13, DGKA, ZSCAN23, FZD4, PLA2G4B, ENSG00000259827, AC009961.1, PAQR9, WDR41, STX16, CAMKK1, IRF1, ENSG00000231188, HTATIP2, VASH2,
ENSG00000225194, TCF7, TXNL4A, HNF1A, RBM12B-DT, PCMTD1, ENSG00000184303, ENSG00000280040, CD109-AS1, DAB2, TCF7L2, ENSG00000237861, IGF1R, SNAI3-AS1, AGMAT, ALKBH4, DUSP5, MIR122HG, ZNF75D, AL691403.2, SERPINB8, TLE4, ENSG00000254791, LTV1, FKRP,
MIR5091, TRIM59, RMI2, CD82, ELL2, IL12RB1, TTLL13, SRSF6, ENSG00000245768, RCL1, AC010542.5, RND3, BLVRA, STK33, AUP1, ITGB8-AS1, ICA1L, ENSG00000260742, TFG, RPL23, MRFAP1L1, WDR93, TMEM14B-DT, DACT3-AS1, H2AZ1,
DPH7, ADAMTS18, RBM47, AC011479.3, ANKRD2, ENSG00000239607, CELA3B, UTP20, PMF1-BGLAP, EIF3K, NR2F6, ATP6V1E2, RNU6-1084P, HRH1, MIR623, ENSG00000237580, RPS17, PSD3, STAB1, AL158166.1, DNAJA2-DT, MIR548AW, IL17REL, AC018653.1, BUD13-DT,
SLC44A3, FHL1P1, RPL4, ENSG00000254728, ERMP1, NOP35P1, POLR1E, GRIK4, JUN, HTR4, C19orf25, ENSG00000280426, ARPC4, ETV4, REXO2, HPDL, SUGT1P4-STRA6LP-CCDC180, ENSG00000259003, VAMP8, GSS, STARD5, MED13L, ENSG00000279237, JMJD7, RWDD2A,
LOC124901405, GRM5, ZFAND5, TMEM161B-DT, AGAP2, ENSG00000214973, ZC3H18, MIR1244-4, PPM1G, ANAPC7, HNRNPU, HMGA2-AS1, KCTD1, ITFG1, AC015849.2, ETV1, WDR62, SFT2D1, TMEM253, RFFL, ARL4D, DHRS7B, LIAS, DRC10, PANK1,
C2CD5, ILF2, STING1, STN1, RTN3, PLBD2, ENSG00000260565, IQSEC1, EPHX1, AKT2, WFS1, ENSG00000255236, IFRD2, ENSG00000236141, TMBIM6, ACER2, XRCC2, LOC105370947, CCDC150, GPC3, MSANTD2-AS1, PSMB5, SAXO5, SPRTN, POU2F1,
ACSF3, SP4, CWF19L1, NIBAN2, CHRND, VPS11, ASTN1, MYO7B, ENOX2, TERB1, EXOC2, AC005381.1, HSD17B14, GCSIR, ELOC, ENSG00000250344, RNU1-38P, VDAC1, VPS28, TTC28, ALAD, GPD2, USP7P1, ARMC5, BTBD1,
TRAPPC10, MED23, SOD2, SHPRH, RILPL1, RNU6-41P, ZFX, ENSG00000279700, WASH6P, ENSG00000229520, ANAPC4, IPO11, BCAR3, SDF2L1, PDE4D-AS1, CACNA1S, ALDH4A1, KIAA0232, SLC25A20, IMMP1L, MISP, DGLUCY, LINC02641, CCDC88A, HOXD9,
ENSG00000283208, GPC1, LINC01016, ZDHHC6, ENSG00000228350, MAP3K15, RASSF5, RAD21L1, ALG2, RAMP1, CYGB, SLC2A13, ATAD2, TPRA1, TNRC6A, NSDHL, NIPAL4, ENSG00000226400, ENSG00000277502, POLG2, RAB2B, DIDO1, ITGAM, XKR9, TFIP11-DT,
CCDC148, SOX2-OT, AC243547.2, USP8, ENSG00000247199, NIPSNAP1, LINC03143, ZBTB26, NOC3L, DMC1, TRIB2, ENSG00000230647, OGFOD2, RCN3, MIR6720, B3GALT5, ATP6V0A4, CASP3, AL050403.2, ADSS1, RN7SL248P, SH3GL1, ENSG00000250727, YWHAG, BCL2L12,
AL442128.2, PDRG1, MEG3, MORF4L1, LIMS1, ABCC8, ATM, UEVLD, H3C4, NTRK1, CROT, PBX3, FIBP, SEMA6A, TSLP, CLBA1, SAXO3, TPD52, ENSG00000279212, PTCD2, ENSG00000258990, IMPA2, ZNF800, CFL2, ENSG00000248491,
COL20A1, NHEJ1, ADGRE2, UVRAG, SCG3, TKTL2, ILDR1, IGHD4-17, AC114341.1, PEX39, ZNF860, OXR1, CPM, ST6GALNAC4, VASN, ACBD7, GLCCI1, SLC71A2, PSMA5, ENSG00000254481, ASPHD1, AC010327.5, LIN28B, INTS1, MED17,
AL590787.1, AL133355.1, PKHD1L1, ENSG00000239455, MAP4K2, AC105415.1, ENSG00000259650, ENSG00000213232, NPRL3, ENSG00000240429, GRK6, SKAP1, ZSCAN31, NXPH1, ENSG00000227376, MIOS, METTL22, CAPN10, ZNF185, WNT2B, HES6, TIGD6, SLC46A3, OTULIN, MSRB1,
BTNL9, ENSG00000258290, ASH2L, TRMT44, TSPYL2, AC090826.2, JAKMIP3, ENSG00000266933, SNHG4, ENSG00000270316, RHOBTB2, SCLY, HOXB-AS1, TULP1, GLT8D1, DNAJC6, ZBTB9, ENSG00000273167, TMEM265, ENSG00000227589, FAM167A, HAPSTR1, MYCBPAP, COQ9, BSN-DT,
ENSG00000271099, MIF4GD, CNN2P12, ENSG00000260018, ARHGAP11B-DT, SOCS4, CGRRF1, MEF2A, ENSG00000274086, ENSG00000244036, TMEM198, ENSG00000274874, SCN4A, MGA, RTF2, RGS20, ZNF181, ENSG00000275210, CENPP, STRN, THRAP3, MOXD1, ELOVL3, LMTK2, ATL1,
CLTCL1, AC091271.1, HIF3A, ARID3C, PHF8, AC026691.1, TMC7, AC015813.4, DCLRE1B, ZFP90, TM2D1, MIR3127, FAM149B1, PIGP, LAMA4, ENSG00000238225, UMPS, ABCC5, ENSG00000178836, RAB11B, WT1, ITGA5, GCLM, ZBTB2, ENSG00000268849,
PLD6, SREBF1, BEX1, AL355472.2, CDK5, PICK1, EIF2AK4, ZNF428, APAF1, CD81, RN7SL685P, ASTE1, AC005224.1, AC015917.2, FNDC1-AS1, LY6S-AS1, CA3, NIPAL3, NUPR2, LAMA5, AC008735.2, IL5, STMP1, GPR158, MON1A,
AC008403.3, TRA2B, STX18-AS1, SLC35G2, NMRK2, TRMT1, GPAT3, PUS10, EXOSC1, NEIL1, AC134312.6, PTGS2, AC245014.3, ZBTB7C, SLC35G3, ENSG00000272282, NIBAN3, MIR4449, PIDD1, RBM38, ZNF232-AS1, OTUD3, NUP42, MAU2, CPEB2-DT,
SCARNA13, ENSG00000111780, CHPF2, TTI1, ENSG00000230337, LINC00885, KRTAP12-3, CRIP3, KCNK5, SP9, WNT2, PHKA1, VPS9D1-AS1, ENSG00000275948, ENSG00000259687, AL442125.2, CLN3, LINC01605, YOD1, ABCB6, SIPA1L3, FKBP8, ANKRD13D, LOC105372165, AMOT,
KRT8P36, RORA-AS1, NEXN, LUC7L2, MYO18A, ENSG00000265342, AC007563.2, ATG9B, LIN7C, LINC02069, LINC03008, MAP3K7CL, SLC18B1, CCDC43, TAB1, SUFU, SCHIP1, AC012485.1, DDX39A, FMNL1, TRPV2, CHST11, MGAT5B, AC022144.1, LINC02936,
ROM1, RCC2, MAPK6, ENSG00000228327, CDK2AP2, ENSG00000238085, ZNF565, AHRR, ATP6V1B1-AS1, HERPUD1, COL16A1, ZNF302, SV2B, IFT88, AL390860.1, CHMP4A, SNORD60, ENSG00000213539, CYBRD1, FXN, CACYBP, POLR3D, ENAH, PXN-AS1, EIF3G,
ENSG00000232187, MIMS1, AC135178.4, TSEN34, GJA4, ENSG00000272801, TTLL12, PHLPP1, TTC23-AS1, ENSG00000276426, DERL2, ACADM, ZNF30, ENSG00000283117, TAP2, DLGAP4-AS1, ENSG00000217314, MPP3, ISYNA1, SLC7A6, ENSG00000233836, MIB1, RHOBTB1, ACTR2, LRRC45,
C9orf43, TXNDC17, GUSBP2, GREM2, SHISAL2A, ZCCHC2, SNORD50B, GTF2H4, RPRD1A, RHCE, SARDH, TSC1, MIR5787, ENSG00000224361, DEPDC5, ENSG00000229259, ENSG00000234008, PDIA4, POT1, PTGES, METRN, NEUROD1, SPAG5, ATP6V1H, CETP,
POLD2, TMEM163, UGP2, ENSG00000223299, RNA5SP292, GGH, CATSPER2P2, ENSG00000227212, MYO5A, ENSG00000236278, ADGRL4, CLCN3, FAM133EP, CMTM4, ENSG00000188646, PLOD3, SRL, PDP1, AL034548.1, SYDE2, DUOX1, CLIP4, MIR3665, RBM45, NOC2L,
AC108002.1, MYBPC2, B3GNT8, PDCD6IP, ZYX, DCTN5, AC106745.1, ZNF790-AS1, AC027644.3, TXNDC15, SDR42E1, SLC15A3, HEXIM2-AS2, ENSG00000237276, COL4A4, GRAMD2A, PLEKHG3, ENSG00000260908, MAGOH, ZFYVE28, TSC22D1-AS1, ENSG00000279273, MDFI, CENPI, NLRP12,
PNPLA7, HDC, AC092720.1, TNK1, ENSG00000253563, SNRNP35, LINC01090, PGAP2, LBHD1, SERBP1, NDOR1, SPRY2, MIR6754, ENSG00000276431, USP15, TNRC18, GGA1, ENSG00000227141, PCNX4-DT, MRPS30-DT, CEACAM21, ERI1, TUBA4A, RAB6D, C4orf36,
CDK19, CCDC8, TADA2A, DOCK5, FAAH, AL118522.1, CD68, NUDT19P5, TERC, PNMT, DNAJC10, SHROOM1, ENSG00000278484, CLDN10, CTAGE1, ENSG00000256951, CFDP1, ACTR3, LETM1, PRRX2, NOVA1, ENSG00000227817, STARD4, SQSTM1, SMUG1,
ENSG00000228175, HHAT, CYP2F1, IGHJ2P, HELT, PPP2R1B, RBL2, CAPN1, PRKN, PCDHGC3, SSX2IP, SS18L2, ENSG00000240002, TNRC6B, ENSG00000270982, TRIM4, NSMCE4A, ENSG00000228966, SLC66A1LP, INTU, MMS19, NKTR, PPM1K-DT, NECTIN1, ENSG00000264431,
ENSG00000228917, AGMO, UQCC4, HMBS, MEOX2, FAM131A, KCTD6, SRD5A3, HJV, ZWILCH, AC254633.1, FKTN-AS1, AGPAT3, PIPSL, CTDP1, LRRN1, MRPL30, GCSAML, CLUHP3, NSD3, EPG5, CCDC162P, SLC4A5, PCK2, EDN2,
ADCY9, NGRN, ENSG00000274114, SNX7, NHS, GPR108, NME3, GADD45B, KCNK4, KANK4, CEACAM16, TIMM21, ENSG00000204685, SMIM13, MFAP2, SLC47A2, PPP4R4, TIPRL, AKAP7, ENSG00000231470, CYP4F3, ENSG00000178636, ACVR2A, ENSG00000230665, AC068724.1,
UQCC2, NFIX, NALCN, TSKU, PCDHGB6, SHD, ENSG00000197214, AP001453.1, RPS2P23, ADCK2, COX6C, ENSG00000226074, LILRA4, SELENOF, ENSG00000262147, WTAPP1, STEAP2, GBF1, LDHB, PDE1C, PTPN7, ZSWIM4, SURF6, ANKRD42, CCNI,
MTERF3, AL356441.1, AL137027.1, SGTA, DPH5, NCAPD2, GLI4, AL157813.1, CREBL2, DCAF13, SCAMP2, DYNC1LI2-DT, CECR2, PIR, PRAF2, SMYD4, TYMS, KIF4B, CDK2AP1, MCTP1, DENND1C, MTMR12, ERMAP, ENSG00000188185, AL583722.2,
LINC01809, CHST8, DAAM1, SMARCAD1, SAP30, ACD, NANOS1, POU3F3, DCLRE1A, SETMAR, CWH43, ZCCHC12, DMPK, DTNB, ZSCAN25, TNFAIP8, AMT, IPO7, AL031665.2, AC005920.4, INTS12, MIR5087, TGFB3, AMIGO2, MST1,
ENSG00000226445, AC067960.1, CFAP58-DT, ENSG00000237004, PRICKLE3, ANO3, SLC30A8, NCAM1, HOOK3, ENSG00000231170, EIF2B1, PRICKLE2, SMIM17, AC006960.2, PRDM8-AS1, RFK, RNH1, SPIRE2, LINC00620, KLHL31, SRFBP1, ARID4A, DHRS7, NANOS3, AC018553.1,
MAPKAPK2, GNPDA1, LOC105377603, AC010487.3, IL1RAP, STARD6, AC135012.1, ABR, DNAH17, ENSG00000258665, AL139384.2, MPP2, ENSG00000260007, PRPF8, ENSG00000281311, ENSG00000237920, ENSG00000280035, MIR6881, ENSG00000253224, FAM8A1, RIN1, HK2-DT, LOC124903523, MBD2, TMEM8B,
ST6GALNAC6, ENSG00000248275, CES4A, KCTD13, POM121, PRAG1, SDSL, CBX8, IDI2-AS1, ZBTB38, MOCS2-DT, RNF13, CCS, DDX23, LINC01097, ENPP7, MIR3153, KLF7, PEF1, ENSG00000267278, ENSG00000220666, PDAP1, RAB23, NEK7, CMIP,
DUS2, AP000547.3, ENSG00000267299, ENSG00000260411, TANAR, CNOT3, SGTB, ELOA-AS1, CNOT9, COA1, ENSG00000250705, ZNF85, PIK3R2, RB1-DT, RTTN, MIR3180-4, AHI1, AC144450.1, C9orf72, STEEP1, WDR83OS, SNAP23, AC009133.3, PDHA1, FGF11,
RNFT1, SLC4A2, PDPR, ASRGL1, TRPM4, LINC02863, SRD5A2, ENSG00000279711, ARL5A, MED20, PSEN1, MYO15A, ENSG00000278797, OAZ1, PIN1-DT, LINC02610, PTTG1, SLC7A11-AS1, ZC3H4, RRP7A, RNPEP, ENSG00000233979, PHOX2B, ENSG00000257359, AC005332.2,
ENSG00000280186, PEX19, CIMAP1D, RNVU1-2, GEM, ENSG00000216775, SYT6, CTAGE12P, MIR31HG, NUP93, ENSG00000242001, BAIAP2-DT, WNT10A, TCP1P3, SLC25A12, SFRP2, SYCE1, SH3BP5L, PMPCA, GDF9, ENSG00000224829, RNU2-4P, CCNYL7, ADAM5, AL135960.1,
ENSG00000261886, RSPH6A, DHRS3, PTCD1, MIR155HG, PYCR2, LRRC61, SLITRK5, POTEC, MROH8, ENSG00000158169, ANKAR, AS3MT, WDCP, MDGA2, NSUN6, SNORA59A, CD164, NRG4, CD300LG, AL356740.3, LOC102724159, RASSF1-AS1, ENSG00000213078, ENSG00000279908,
PCCB, ELK3, RFPL2, ANKRD54, UBE2V1P4, ZYG11B, ENSG00000168852, CRADD, LRRCC1, CLHC1, PREP, RRP9, NXN, CSDC2, GNS, PRR11, GATA4, AC008736.2, ZNF767P, CUL9, EEF1AKMT3, C1orf174, ENSG00000259130, PSMB9, AFF4-DT,
ENSG00000231346, CLEC18C, HNRNPA2B1, ODAD4, RSL24D1, CRLF1, DTX2P1-UPK3BP1-PMS2P11, RPL5, ZNF410, SGK3, MAP3K14, CRYBB2P1, CFL1, ZNF735, ENSG00000240122, RAB3IL1, FNDC10, HOXC9, SLC43A3, NECTIN4, RNU6-733P, SORBS1, ENSG00000278922, NDUFAF3, ENSG00000167774,
ENSG00000252850, PPP4R2P3, ATP2B2, AC011815.2, DDX21, SS18, APH1B, LOC105370969, PSMA7, CXCL3, GFI1B, DNAI1, RHOF, ENSG00000265028, ENSG00000270024, CRYBB2, LRRC51, CGB2, NAA40, FAM167A-AS1, AP001266.2, GTF2H5, AC010980.1, RGS22, NAMPT-AS1,
PTGES3, KRABD2, CDCA4, ENSG00000205534, ENSG00000245526, ENSG00000256448, PTPRE, AC020928.2, ENSG00000205622, SNRNP200, CD99P1, MMP17, JPT1, FSTL1, SCNN1B, SMG8, SPHKAP, EWSAT1, FIRRM, HACD2, KXD1, RRAGC, GLI3, KDM4C, ADAMTSL4,
LARP1B, CENPK, SNORD29, ZNF785, GNPNAT1, ENSG00000229407, ENSG00000259585, PAPOLG, ZSWIM3, MIR25, ACAA1, AC133552.5, ENSG00000244490, PTH2, AC008686.1, MARCHF6, CLEC20A, CCDC112, BCORL1, BMP6, SH3GL1P1, OSBPL10, AMN1-AS1, C8orf58, ENSG00000270814,
S100A2, ENSG00000182347, LIMA1, TBC1D32, STPG4, AL591643.1, ENSG00000228624, CYTH3, SCN5A, ENSG00000272617, FKBP1A, ENSG00000265136, ZFX-AS1, TTF2, LOC124904695, FAM186B, GAS5, CRNKL1, AC022034.4, DCHS2, GORAB, CLMN, ENSG00000273485, ATP2B3, GDI1,
EPHA5, GOT2P3, HNRNPL, KIFAP3, DUSP28, AP2A2, PEX5L, KCNB1, CHCHD4, PRORP, AL355001.2, FAM53B-AS1, ENSG00000227790, JAZF1, RN7SL44P, ATRAID, LINC01779, PTPRF, ENSG00000280440, SNX18, AIFM3, ZNF816, CAP1P2, ENSG00000260803, ENSG00000204055,
TEKT3, BCL2L2-PABPN1, ENSG00000278342, MTA3, ZNG1E, HMCES, DDHD1-DT, EVC2, SNAP47, FAF1, BCAS3, REV1, CFAP119, MCMDC2, PITPNM1, ENSG00000251435, ENSG00000244153, MYOM3, TBC1D16, SREK1IP1, ENSG00000262402, SNORD42B, C19orf84, PPP1R27, ENSG00000166104,
NHERF2, UBL7, AC128687.2, TIMM50, LINC01872, DERL1, ENSG00000258658, SUCO, SMIM26, ENSG00000257674, AC027682.3, CNPY2, MAD1L1, ENSG00000225979, VANGL2, APPL2, ENSG00000231743, MIR4251, ZCCHC13, PARLP2, ENSG00000224467, RAB40B, FAM89B, LSM5, ANP32A,
OAT, ENSG00000257921, LOC124900443, TATDN2, POU2F2, THSD4, LYRM1, MCM4, ENSG00000269495, CD8B2, KRABD3, PFKFB4, HECTD2, SLC43A2, ENSG00000279753, KCTD14, SP100, DLG1-AS1, ENSG00000224110, MREG, PLAC9, TOP3B, MAP3K11, TRRAP, HOTAIRM1,
MANEA-DT, MIR1193, COA6, ZFP36, SEZ6L2, ZNF619, ENSG00000273341, PIGC, EDEM3, ENSG00000234259, LINC02199, MAK, FBXW9, HNRNPH1, DEPDC1B, CDK13, LOC105378933, ZNF799, SLIRP-OT1, IMPDH1P10, SNHG32, ENSG00000260927, ENSG00000223475, LOC124902769, ENSG00000276771,
DLL1, MIS18A, SLC38A2-AS1, ENSG00000271991, CDKN1C, ENSG00000278333, HMGB3P4, ENSG00000283229, RNASET2, RSPH1-DT, OR6C70, FLYWCH2, PDGFD, ANO1, NUDCD1, SLC26A10P, TPPP, KRTAP10-9, NRXN1-DT, AC064834.1, DNAH1, RPL7AP8, LOC105370792, COX10, ENSG00000267519,
TRIM13, BRD7, MT1E, ENSG00000233966, SETDB2, AL596094.1, BRD1, INF2, LINC03126, AC051649.1, SLC45A3, ENSG00000224616, COG2, TAS1R1, LRTM2, ENSG00000270799, THYN1, LIG3, UBE2E2, AC106875.2, SNORD19B, AC012150.1, AVPI1, MTNR1A, ENSG00000279036,
ENSG00000230185, EXOC6B, ADIPOR2, MUC4, THOP1, PANK1-AS1, LOC124904072, ERI2, KSR2, RAB18, INTS8, MYO10, ENSG00000280575, SLC22A31, TATDN1, OLFM2, ZIC1, ENSG00000261800, BGLAP, KCNQ1OT1, ENSG00000258636, LINC02583, MAPK1IP1L, LITAF, PEX6,
FAM76A, PCBD2, CIAO1, LRRC10B, ACTN4, ENSG00000258790, RXYLT1, ENSG00000124593, ACAD11, Z99943.1, RASSF3, IFTAP, ENSG00000223749, SBDSP1, ACACB, YJEFN3, DDX19B, ENSG00000266575, HMGN4, ANKRD24, GTF2H3, MIR3124, PITPNM2, TP53AIP1, DNAAF4-CCPG1,
ARPC1A, DRC5, PCED1B, NUP58, CASR, MINDY1, AC104472.1, NEK6, AL139420.2, P3H4, HRK, ATCAY, FOXR1, ZNF771, KLHL35, AC004253.2, ZFAS1, EIF5B, ZER1, ITGAL, CRABP2, PPP1R9B, ENSG00000227615, MED30, GRN,
NT5DC1, DNAJC11, TMUB2, MORN3, RNA5SP408, ENSG00000166984, CLK3, TMEM203, RYK, DUSP16, FOLH1, ENSG00000273612, CDC73, RNU6-103P, TNS3, ARPC4-TTLL3, MDFIC, ENSG00000274167, H4C16, NUTF2, ENSG00000226314, GPT2, AC012313.9, RBM28, TCEANC2,
C9, ENSG00000219565, LOC105375610, AC010320.1, CAP2, AC010504.1, GOLM1, ENSG00000256917, ELAVL1, TIGD1, ASCL5, RDM1P5, TMEM89, RXFP3, PTRH1, ZHX1-C8orf76, ELP1, ERC1, GEMIN6, KCNS1, PRELID3A, MIDEAS, DCK, SPRYD4, EARS2,
RARS2, HERC1, NPPC, MUTYH, SPDYA, WDFY3-AS2, CDKN2AIP, FDFT1, TULP4, TAPBPL, ZKSCAN7, SLC30A5, H1-9P, MIR2113HG, H3Y1, ACTL6B, LYSMD2, BRF1, PCDH7, PLEKHD1, ARHGAP36, SLC37A3, SNCA-AS1, NECAP2, HMGB3P6,
ENSG00000255050, TUBA3GP, PTK2B, ENSG00000260347, MXI1, ENSG00000224604, TEX54, AC087393.2, C3orf52, MCM2, EVI5L, ROBO3, CRISPLD2, MRPS15, ENSG00000213279, XPO1, LINC02898, FARS2, SCAF4, NOL6, EEF1A1P20, LHX1, CDC25B, AP004550.1, ADGRF3,
HLTF, PITPNA, SCAMP1, ENSG00000256591, PPP1R3B, RASL11A, UNC13B, ZNF280D, LOC105369885, TMC5, C14orf39, MRTFA, MYL3, LOC101928782, ANKRD13B, FZD5, NFKBIZ, MRGPRE, ENSG00000262526, NOL9, NT5DC2, TRIM36, CTNNA2, APBB1IP, ENSG00000273046,
ADGRE5, GARS1, AGPAT4-IT1, DBP, ENSG00000262920, ENSG00000222439, GUSBP5, HIKESHI, ZNF813, HAS1, AL049796.1, SEC24A, COX7A1, ENSG00000279931, NEPRO-AS1, PSMB8, EIF4A3, DXO, ACTG1, JMJD6, AKAP1-DT, DDT, PGD, MIR3678, CD274,
BTBD6, ENSG00000279539, SNX32, KCNN4, ENSG00000280225, TYW1, ZNF133, LINC01686, ENSG00000260430, AL359258.2, ZNF205, TSSK3, NELFE, CDK5RAP1, SEPHS1P6, CUL7, ENSG00000259316, TMLHE, HMOX1, LAMTOR1, ENSG00000213018, RPS2P40, PACSIN1, ENSG00000265262, MIR375,
GUSBP12, CDC37, GLIS3, RNVU1-1, ENSG00000272869, ENSG00000254114, THNSL1, SPSB4, ENSG00000280331, CSHL1, ING1, TMEM185B, UQCC1, KDM8, MIR6735, AC110285.6, GPR143, TAF1B, BCLAF1, MMUT, LINC02138, PBX1, EN2-DT, EDRF1, ECT2,
ZNF628, PIGO-AS1, ACTN1-DT, F7, ALG12, MYO1D, OCIAD2, RASAL2-AS1, VN1R71P, NR5A2, ENSG00000215296, TFAP4, NEK8, ZNF781, IFITM10, PICALM, MFN2, WAPL, PDCL3, CA9, RASA2, SAMD11, RCC1, MRPS35, GPR160,
GPKOW, P4HA1, CDH8, ENSG00000259461, GNG11, UBAP2, ENSG00000254929, ENSG00000140650, SLC12A3, ARHGEF40, PKD1L1, MIOXP1, PPP1R1AP1, ENSG00000233243, ZNF585B, EPB41L2, CRTC3, AC108136.1, ENSG00000228485, AMDHD1, RPL13, ENSG00000214743, MYBBP1A, ENSG00000226856, PRPSAP1,
NUDT5, SYNE3-AS1, SLC39A3, TMEM128, Metazoa_SRP, NACAD, PELI2, PPFIA1, PIMREG, KIFBP, PRSS35, RBM14-RBM4, ACSL6, AL161937.1, AC103591.3, LOC101929297, ENSG00000236255, SNORA13, CDK1, CCNT1, TRAJ42, TBC1D19, PWP1, ENSG00000280187, AC104564.2,
BICRAL, HOXA1, NCKAP5-AS2, ADGRG6, SPATS1, MIR4434, AL353771.1, MIR6825, LCORL, TVP23C-CDRT4, ZNF454, CERS2, NR2F2, LINC02693, ENSG00000235101, TPRX2, MRPL58, MIR6859-1, RNA5SP85, HAAO, ENSG00000231840, PDZRN3, IMMT, TECPR2, ZNF200,
METTL21A, ENSG00000256407, CHMP3, EXOSC6, STXBP5, COL5A1, AP005329.3, LINC02166, ZNF574, CLIC1, CNN1, ENSG00000172186, CHMP1B2P, STYK1, RNF213-AS1, NAB1, UBE2Z, LMO7, ADGRD1, ENSG00000213386, CARTPT, LINC00467, HOXA3, SHISA6, ENSG00000268823,
ENSG00000179141, ENSG00000225039, NOTCH4, COA4, LRRK1, ITGA7, RPP38, SEC24B, CCT7, ENSG00000255606, ENSG00000215493, DNASE1L1, GMNC, NABP2, BTG4, LOC101928450, COBLL1, ZNF106, TDRKH, ENSG00000186448, POLE, C13orf46, TKFC, ENSG00000217643, LOC100128770,
COQ4, AC008147.2, AC015574.1, ENSG00000223653, ENSG00000279579, ZDHHC14, USO1, ENSG00000232508, AL080276.2, NARS2, AL162391.1, SNORD58B, ELOVL5, UFD1-AS1, B3GLCT, HIF1AN, TEAD4, AXDND1, GDPGP1, PLA2G7, VPS37A, PHOX2B-AS1, HEXD, KDR, ENSG00000223803,
MATN2, AP1G1, ENSG00000249572, OFD1P17, MAN2B1, AC100788.1, ZNF385C, LINC02018, MECR, RGS17, MYO19, TNNC1, TANC1, RSPRY1, AL512625.2, FAM20B, ACO2, RNF183, FBH1, CBLB, YRDC, SNORD1C, LINC02901, ENPP7P10, ENSG00000250316,
ERN2, MEST, CA5B, ENSG00000182814, SPATA1, NPY4R, TUBB8, ENSG00000269019, DRC3, LINC01574, ENSG00000229204, MT4, CSGALNACT2-DT, ACOT8, LINC00863, CCN4, PHYH, AL138831.1, B4GALT1, PIGG, SLC9A8, AL391869.1, RETSAT, LINC02248, GLRX5,
ITIH1, IRX3, PNRC2, DIAPH3, SMIM22, KRABD4, ENSG00000215546, HSP90AB1, EIF5, GALNT13, SLC35A5, ZBED6, SNRNP25, KDM5A, AC023347.1, LINC00485, RNU6-1097P, DAW1, ENSG00000259943, GDPD1, PRMT2, SLC5A6, EMG1-1, SYT1, INTS6P1,
MACIR, ENSG00000268889, ZNF695, TRIM33, LOC124904154, ENSG00000250222, RBM27, HMGB1, MFSD1, ENSG00000256861, SLC5A1, AC068418.1, CTC1, AC093152.1, MIR203A, PDLIM3, ENSG00000234789, ARHGAP11A, ENSG00000258754, ANGPTL8, SLC25A45, AC008608.2, SEC61B, FGF10, PRKCE,
SPOCK1, WDR87BP, ENSG00000180071, RBSN, ABCB9, KTN1-AS1, POC5, KCNK9, MIR596, FAM237B, GLYATL1, MMP15, PET100, GPR83, ENSG00000273571, CARD8-AS1, SF3A2, SERPINA1, PRPF39, IGFBPL1, KIF2A, SKA2, SYPL1, NCOR1, ENSG00000238249,
FOSL2, ENSG00000225969, TOMM40, PROM1, SNHG11, LRRC59, ENSG00000253695, MRPS18A, PRKD3, FNTB, CCT2, ENSG00000231525, CRTC1, TBC1D8, RPS2P17, WDR5, PAXIP1, SLC50A1, SMC2, AC135048.3, CELF6, MIR3147HG, ENSG00000237126, QDPR, FLVCR1-DT,
LPAR3, TUBB8P5, BLOC1S2, METTL2A, SPAG16, DPH3, USPL1, ENSG00000250962, MIR6815, RNF14, RPL28, ZNF425, MBOAT1, HAGLR, TPGS2, LRRC4C, ENSG00000260404, LOC105374629, AC018558.1, VGLL2, APOH, EFCAB13, SOFU1, NTAN1, CERKL,
Vault, GARRE1, F11-AS1, MIR378A, GXYLT1, SIGLEC17P, PELP1-DT, TACR2, PREPL, SLC44A4, ENSG00000228283, RPS25, GBX2, STRIP2, SPATA18, LOC100422528, LACTB, ENSG00000278969, SREBF2, CDON, SF3B3, TMEM11, CATSPERT, UNK, TMEM269,
STAMBPL1, AC127537.1, TATDN3, LSM14A, ACAT1, ENSG00000196295, PSMD4, ENSG00000280129, CTDSPL, ENSG00000237499, ZFR2, GGACT, PSMB10, ZNF827, TYMP, MTARC1, TRPM3, AURKA, APRT, WIPF1-AS1, TRAPPC6B, SLC25A21, CYTH4, CD58, RAC3,
UNC5CL, AC010913.1, RHOD, PI16, SRPK2, SLC52A2, PMPCB, RN7SL368P, SPO11, SIGMAR1, ESRRG, LOC124900202, ZNF140, TTC17, STMN1, AC005253.1, DGKD, KCNC4, BCL11B, FBXL9P, GHR, ENSG00000259595, ENSG00000247872, PLA2G4D, ENSG00000236440,
MX2, ARL10, ENSG00000273084, GSTM5, LRFN5, RNU6-893P, INTS6L-AS1, CERT1, ENSG00000238132, ARL11, ZSCAN20, CDK4, ENSG00000280444, PAPOLA, PRKG2, FHAD1, SACM1L, IGFLR1, KCNH7, SLC39A14, NBPF3, PSMB4, AC005696.2, PLCD4, AL158152.2,
ENSG00000229970, BCAR1, NCOA7, KHSRP, NTF4, ENSG00000256937, CRIPTO, SNX19, AC104662.2, EEF1A1P23, TEX28, PTPDC1, ENSG00000264589, BRICD5, BCL9L, MLF1-DT, GALNS, TP53TG5, SNX25, SRRM4, TCTN2, PARP1, BZW1-AS1, RPP25L, DAGLB,
DNAJC4, CUL3, LRRC37A7P, MIF4GD-DT, TBC1D14, NCKIPSD, ARFGEF2, RNF157, YPEL5, EBF1, CCDC9B, ENSG00000260165, TFR2, FHIP2B, HOXA5, ST7L, SAXO2, MYOCD, ATP5PB, RCBTB2, RPL8, DNAJC9-AS1, LOC105372558, PDGFB, ZNF503,
SKIC3, OGDHL, ZNF217, EBI3, UBA1, STXBP1, LINC01586, CTH, XKR7, PIP4K2A, TUBG2, DUT-AS1, RASAL3, NDUFA11, XKR4-AS1, ENSG00000267432, BZW1, TYW1B, VPS51P4, CLTC, MAFB, RPL10P2, PDLIM2, NAGS, RRP36
